postsynaptic intermediate filament cytoskeleton organization
Macaca mulatta, Gene Ontology annotations

A process that is carried out at the cellular level which results in the assembly, arrangement of constituent parts, or disassembly of cytoskeletal structures comprised of intermediate filament and their associated proteins in the postsynaptic cytoskeleton.

Identifier: GO:0099185
Parent terms: is a intermediate filament cytoskeleton organization; is a postsynaptic cytoskeleton organization
Aspect: biological process
Evidence codes: IEA electronic annotation

Genes annotated directly (3):
- INA (internexin neuronal intermediate filament protein alpha): involved in, IEA
- NEFH (neurofilament heavy chain): involved in, IEA
- NEFL (neurofilament light chain): involved in, IEA
